Gene set: myxosarcoma
Species: Homo sapiens
Database: Harmonizome dataset DISEASES Text-mining Gene-Disease Association Evidence Scores
Set type: disease
Association: gene-disease associations from automated text-mining of biomedical literature
Measurement: association by text-mining

Genes (12):
RGMB, PCNT, MB, PRKAR1A, F8, TP53, MDM2, ATM, CD68, PCNA, BRCA1, VWF
